alpha-ketoglutarate transmembrane transporter activity
Rattus norvegicus, Gene Ontology annotations

Enables the transfer of alpha-ketoglutarate from one side of a membrane to the other. Alpha-ketoglutarate (or oxoglutarate) is a compound with important roles in carbohydrate and amino acid metabolism, especially in transamination reactions and as a component of the TCA cycle.

Identifier: GO:0015139
Synonyms: 2-oxoglutarate transporter activity
Parent terms: is a dicarboxylic acid transmembrane transporter activity
Child terms with annotated genes: oxoglutarate:malate antiporter activity (1)
Aspect: molecular function
Evidence codes: IBA biological aspect of ancestor; IDA direct assay; IEA electronic annotation; IMP mutant phenotype; ISO sequence orthology; ISS sequence or structural similarity

Genes annotated directly (6):
- Slc13a2 (solute carrier family 13 member 2): enables, IDA PMID:9691021; IBA; IEA; ISO
- Slc13a3 (solute carrier family 13 member 3): enables, ISO
- Slc22a6 (solute carrier family 22 member 6): enables, ISS; IEA; ISO
- Slc22a7 (solute carrier family 22 member 7): enables, ISS; IEA; ISO
- Slc25a11 (solute carrier family 25 member 11): enables, IMP PMID:12939596; IEA
- Slc25a21 (solute carrier family 25 member 21): enables, ISO
